GO Molecular Function Annotations 2025
Organism: Homo sapiens
Source: Harmonizome
curated annotations of genes with molecular functions

## sphingosine N-acyltransferase activity
Catalysis of the reaction: acyl-CoA + sphingosine = CoA + N-acylsphingosine. (Gene Ontology, GO_0050291)
Genes: CERS1, CERS2, CERS3, CERS4, CERS6, TLCD3B

## NAD+-protein-aspartate ADP-ribosyltransferase activity
Genes: PARP1, PARP16, PARP2, PARP3, PARP6

## peptide lactyltransferase (CoA-dependent) activity
Genes: CREBBP, EP300, KAT5

## iodide channel activity
Genes: SLC5A8

## 2',3'-cyclic GMP-AMP binding
Genes: SLC19A1, STING1

## ATP-dependent polyribonucleotide 5'-hydroxyl-kinase activity
Catalysis of the reaction: ATP + 5'-dephospho-RNA = ADP + 5'-phospho-RNA. (Gene Ontology, GO_0051736)
Genes: COLEC12

## heparan sulfate 6-sulfotransferase activity
Genes: HS6ST1, HS6ST2, HS6ST3

## biotin carboxylase activity
Catalysis of the reaction: ATP + biotin-carboxyl-carrier protein + CO2 = ADP + phosphate + carboxybiotin-carboxyl-carrier protein. (Gene Ontology, GO_0004075)
Genes: MCCC1

## nucleic acid conformation isomerase activity
Genes: TOP3B

## small protein activating enzyme binding
Interacting selectively and non-covalently with a small protein activating enzyme, such as ubiquitin-activating enzyme. (Gene Ontology, GO_0044388)
Genes: PARK7, SAE1, SUMO1, UBA2, UBE2I

## corticosterone 18-monooxygenase activity
Catalysis of the reaction: corticosterone + reduced adrenal ferredoxin + O2 = 18-hydroxycorticosterone + oxidized adrenal ferredoxin + H2O. (Gene Ontology, GO_0047783)
Genes: CYP11B1, CYP11B2

## N-acylglucosamine 2-epimerase activity
Catalysis of the reaction: N-acyl-D-glucosamine = N-acyl-D-mannosamine. (Gene Ontology, GO_0050121)
Genes: RENBP

## volume-sensitive chloride channel activity
Catalysis of the transmembrane transfer of a chloride ion by a volume-sensitive channel. A volume-sensitive channel is a channel that responds to changes in the volume of a cell. (Gene Ontology, GO_0072320)
Genes: CLCN3, TTYH1, TTYH2, TTYH3

## monoatomic anion:sodium symporter activity
Genes: SLC12A3, SLC5A5, SLC6A1

## L-methionine:thioredoxin-disulfide S-oxidoreductase activity
Genes: MSRA

## coumarin 7-hydroxylase activity
Catalysis of the reaction: coumarin + O2 + NADPH + H+ = hydroxycoumarin + H2O + NADP+. (Gene Ontology, GO_0008389)
Genes: CYP2A13, CYP2A6

## gonadotropin-releasing hormone receptor activity
Combining with gonadotropin-releasing hormone to initiate a change in cell activity. Gonadotropin-releasing hormone (GnRH) is a peptide hormone responsible for the release of follicle-stimulating hormone (FSH) and luteinizing hormone (LH) from the anterior pituitary. GnRH is synthesized and released by the hypothalamus. (Gene Ontology, GO_0004968)
Genes: GNRHR, GPR173

## MHC class II protein binding
Interacting selectively and non-covalently with major histocompatibility complex class II molecules; a set of molecules displayed on cell surfaces that are responsible for lymphocyte recognition and antigen presentation. (Gene Ontology, GO_0042289)
Genes: CD4, CD74, CD81, COL2A1, FCRL6, LAG3

## quercetin 2,3-dioxygenase activity
Catalysis of the reaction: H(+) + O(2) + quercetin = 2-(3,4-dihydroxybenzoyloxy)-4,6-dihydroxybenzoate + CO. (Gene Ontology, GO_0008127)
Genes: PIR

## ganglioside binding
Interacting selectively and non-covalently with a ganglioside, a ceramide oligosaccharide carrying in addition to other sugar residues, one or more sialic acid residues. (Gene Ontology, GO_0035594)
Genes: CLIP3, EPDR1, MAG, RTN4R, SFTPA2

## bis(5'-nucleosyl)-tetraphosphatase (asymmetrical) activity
Catalysis of the reaction: P(1),P(4)-bis(5'-nucleosyl)tetraphosphate + H2O = NTP + NMP. Acts on bis(5'-guanosyl)-, bis(5'-xanthosyl)-, bis(5'-adenosyl)- and bis(5'-uridyl)-tetraphosphate. (Gene Ontology, GO_0004081)
Genes: ENPP3, GARS1, NUDT2

## anandamide 11,12 epoxidase activity
Genes: CYP2B6, LOC107987479

## benzoate-CoA ligase activity
Genes: ACSM1, ACSM2A, ACSM2B

## L-glutamate uniporter activity
Genes: SLC17A6, SLC17A7, SLC17A8

## diphosphoric monoester hydrolase activity
Catalysis of the hydrolysis of a diphosphoester to give a diphosphate group and a free hydroxyl group. (Gene Ontology, GO_0016794)
Genes: HDDC3

## L-asparagine:sodium symporter activity
Genes: SLC38A7

## U1 snRNP binding
Genes: LEMD3, RBM23, RBM39

## syntaxin-3 binding
Interacting selectively and non-covalently with the SNAP receptor syntaxin-3. (Gene Ontology, GO_0030348)
Genes: STXBP2

## riboflavin kinase activity
Catalysis of the reaction: ATP + riboflavin = ADP + FMN + 2 H(+). (Gene Ontology, GO_0008531)
Genes: RFK

## triose-phosphate isomerase activity
Catalysis of the reaction: D-glyceraldehyde 3-phosphate = glycerone phosphate. (Gene Ontology, GO_0004807)
Genes: TPI1

